Organism: Caenorhabditis elegans
Source: WormBase anatomy annotations

Genes expressed here (69):
- gcy-18 (Receptor-type guanylate cyclase gcy-18): WBPaper00060815; WBPaper00027040; WBPaper00027174 | enriched, WBPaper00061340
- pde-1 (Phosphodiesterase;putative 3',5'-cyclic phosphodiesterase pde-1): WBPaper00049423
- gcy-8 (Receptor-type guanylate cyclase gcy-8): WBPaper00002839; WBPaper00004727; WBPaper00024671; 2 more | enriched, WBPaper00061340
- shn-1 (Protein shank): WBPaper00024671
- plc-1 (1-phosphatidylinositol 4,5-bisphosphate phosphodiesterase epsilon-1;Phosphoinositide phospholipase C): WBPaper00043994
- gcy-29 (Receptor-type guanylate cyclase gcy-29): WBPaper00027174 | enriched, WBPaper00061340
- cank-26 (Cilia- and flagella-associated protein 157): WBPaper00024994
- ntc-1 (Nematocin): WBPaper00041683; WBPaper00041684 | enriched, WBPaper00061340
- ins-39 (INSulin related): WBPaper00066807
- oig-8 (Ig-like domain-containing protein): WBPaper00051345 | enriched, WBPaper00061340
- pdf-1 (Pigment dispersing factor homolog pdf-1): uncertain, WBPaper00041718
- aho-3 (Alpha/beta hydrolase domain-containing protein aho-3): WBPaper00040997
- ceh-14 (LIM/homeobox protein ceh-14): WBPaper00003981; WBPaper00042307; WBPaper00060123
- tbb-4 (Tubulin beta-4 chain): WBPaper00036195
- bra-1 (MYND-type domain-containing protein): WBPaper00004784
- flp-6 (QQDSEVEREMM): WBPaper00024197; WBPaper00060815 | enriched, WBPaper00061340 | uncertain, WBPaper00006052
- srg-25 (Serpentine receptor class gamma): WBPaper00053510
- pnc-1 (nicotinamidase): WBPaper00045161
- srab-4 (Serpentine Receptor, class AB (Class A-like)): WBPaper00024667
- msi-1 (RNA-binding protein Musashi homolog 1): WBPaper00045009
- rdl-1 (Rentinal Degeneration 3-Like): WBPaper00053500
- nhr-38 (Nuclear receptor domain-containing protein): WBPaper00003754; WBPaper00024671 | enriched, WBPaper00061340
- tax-6 (Serine/threonine-protein phosphatase 2B catalytic subunit): WBPaper00005148 | enriched, WBPaper00061340
- daf-25 (Dauer abnormal formation protein 25): WBPaper00037836
- nlp-7 (Neuropeptide-like protein 7): WBPaper00004975 | enriched, WBPaper00061340
- nmur-1 (G-protein coupled receptors family 1 profile domain-containing protein): WBPaper00059641
- tax-2 (Cyclic nucleotide-binding domain-containing protein): WBPaper00002584; WBPaper00060815 | enriched, WBPaper00061340
- cng-3 (Cyclic nucleotide-binding domain-containing protein): WBPaper00060815; WBPaper00024571; WBPaper00043992
- slo-2 (RCK N-terminal domain-containing protein): WBPaper00055345
- dyf-11 (TRAF3-interacting protein 1): WBPaper00024994
- kin-29 (Serine/threonine-protein kinase kin-29): WBPaper00005098; WBPaper00025090
- inx-19 (Innexin-19): WBPaper00029404; WBPaper00060815 | enriched, WBPaper00061340
- nlp-21 (Neuropeptide-Like Protein): WBPaper00004975
- lin-4 (ncRNA): WBPaper00041184
- K08C7.4 (uncharacterized protein): uncertain, WBPaper00061405
- arcp-1 (ANK_REP_REGION domain-containing protein): WBPaper00058877 | enriched, WBPaper00061340
- Y55D5A.1 (Mediator complex subunit 8): WBPaper00024994 | enriched, WBPaper00061340
- pkc-2 (Protein kinase C;Protein kinase C-like 2): WBPaper00051513 | enriched, WBPaper00061340
- ceh-58 (Homeobox domain-containing protein): WBPaper00060123 | enriched, WBPaper00061340
- R13H7.2 (G-protein coupled receptors family 1 profile domain-containing protein): uncertain, WBPaper00024671
- tba-9 (Tubulin alpha chain): WBPaper00036195
- gpc-1 (Guanine nucleotide-binding protein subunit gamma): WBPaper00005150; WBPaper00060815
- nphp-1 (Nephrocystin-1-like protein): WBPaper00024994 | enriched, WBPaper00061340
- mir-791 (miscRNA): WBPaper00050200
- dkf-2 (Serine/threonine-protein kinase dkf-2): WBPaper00035080 | enriched, WBPaper00061340
- pkc-1 (Protein kinase C;Protein kinase C-like 1B): WBPaper00025220
- zyg-8 (Serine/threonine-protein kinase zyg-8): WBPaper00064143
- osm-6 (Intraflagellar transport protein 52 C-terminal domain-containing protein): WBPaper00002980 | enriched, WBPaper00061340
- zig-5 (Zwei Ig domain protein zig-5): WBPaper00005064; WBPaper00024671 | enriched, WBPaper00061340
- ugt-50 (Putative UDP-glucuronosyltransferase ugt-50;UDP-glucuronosyltransferase;glucuronosyltransferase): WBPaper00024994
- crh-1 (CREB homolog crh-1): WBPaper00050225
- tax-4 (Cyclic nucleotide-gated channel): WBPaper00002585 | enriched, WBPaper00061340
- srv-32 (G-protein coupled receptors family 1 profile domain-containing protein): WBPaper00053510 | uncertain, WBPaper00060815
- pde-5 (putative 3',5'-cyclic phosphodiesterase pde-5): WBPaper00044335 | enriched, WBPaper00061340
- ncs-1 (Neuronal calcium sensor 1): WBPaper00004666; WBPaper00050713 | enriched, WBPaper00061340
- ddn-1 (Protein containing ALS2cr12 (ALS2CR12) signature): WBPaper00053550
- spin-3 (Major facilitator superfamily (MFS) profile domain-containing protein): WBPaper00050558
- dbl-1 (Protein dbl-1): WBPaper00003454
- eat-4 (Major facilitator superfamily (MFS) profile domain-containing protein;putative vesicular glutamate transporter eat-4): WBPaper00038117; WBPaper00044482; WBPaper00060815
- gcy-23 (Receptor-type guanylate cyclase gcy-23): WBPaper00027040; WBPaper00027174 | enriched, WBPaper00061340
- tmc-1 (Transmembrane channel-like protein 1): uncertain, WBPaper00041946
- che-7 (Innexin): WBPaper00059067 | enriched, WBPaper00061340
- pde-2 (putative 3',5'-cyclic phosphodiesterase pde-2): WBPaper00044335
- ttx-7 (Inositol monophosphatase ttx-7): WBPaper00028886
- tyra-3 (G-protein coupled receptors family 1 profile domain-containing protein): uncertain, WBPaper00038234
- dmd-9 (DM domain-containing protein): WBPaper00064718 | enriched, WBPaper00061340
- mapk-15 (Mitogen-activated protein kinase 15): WBPaper00051560; WBPaper00053550 | enriched, WBPaper00061340
- egl-2 (Potassium voltage-gated channel protein eag): WBPaper00003771
- ttx-1 (Homeobox protein ttx-1): WBPaper00004879; WBPaper00024671; WBPaper00060123 | enriched, WBPaper00061340

Genes expressed here: WBPaper00060815 (4):
arrd-4, gcy-21, ocr-2, osm-9

Genes expressed here: WBPaper00024671 | enriched, WBPaper00061340 (4):
dac-1, dgk-3, nhr-36, srtx-1

Genes expressed here: WBPaper00060123 (20):
alr-1 ceh-100 ceh-21 ceh-23 ceh-30 ceh-38 ceh-39 ceh-41 ceh-44 ceh-48 ceh-54 ceh-74 ceh-79 ceh-82 ceh-88 ceh-89 dsc-1 lim-7 nsy-7 zfh-2

Genes expressed here: enriched, WBPaper00061340 (268):
aakg-3 aat-6 aqp-12 ari-2 arl-13 arl-3 avr-15 bath-37 bbs-1 bbs-2 bbs-4 bbs-5 bbs-8 bbs-9 C03C10.5 C05G5.3 C06E2.1 C17B7.9 C17E4.19 C27A2.7 C30E1.8 C34B2.9 C35D10.12 C35E7.11 C35E7.2
C37C3.11 C38H2.3 C39B10.7 C39D10.5 C46C11.3 C48B4.3 C50B8.4 cal-2 cal-4 capa-1 cat-1 ccep-290 cdr-4 ceh-37 ceph-41 che-13 che-6 cnb-1 cnnm-1 cnp-2 crtc-1 cutl-26 cyp-13B2 daf-19 daf-7
dhc-4 dhhc-11 dmd-6 dmd-8 dyf-1 dyf-3 dyf-5 E02A10.3 egl-13 egl-21 egl-3 ensa-1 F01E11.3 F02E11.7 F08G2.8 F11E6.10 F13E9.11 F13H10.9 F18E9.1 F19C7.8 F20A1.4 F22B8.7 F23D12.3 F26D2.13 F26D2.14
F26D2.15 F29A7.4 F33E2.5 F37A4.6 F38A5.22 F38B6.6 F38E11.6 F40F8.1 F46B6.9 F48A9.2 F48E3.9 F48E8.8 F52D10.4 F54D1.1 F54E4.2 F55D10.4 F55D12.1 F56D2.8 F58H1.2 fbxa-24 fbxb-114 fbxb-18 fbxb-19 fbxb-26 fbxb-70
fbxc-20 fbxc-53 fipr-4 fipr-7 flp-27 gei-3 glb-16 glb-6 gopc-1 guk-1 H10D18.1 H14N18.4 his-35 hsp-16.2 hsp-16.21 hsp-16.41 hsp-90 ift-20 ift-81 ifta-2 ilcr-1 ins-14 ins-17 irk-2 jbts-14
K02A2.5 K02F2.5 K05B2.2 K05D4.9 K06A4.2 K09E9.7 K11H12.9 lact-1 lgc-20 lon-2 M02A10.1 M03C11.1 mec-8 mks-1 mks-2 mks-3 mks-5 mks-6 mksr-1 mksr-2 mls-2 mtrr-1 ncs-6 nex-4 nhr-124
nhr-132 nhr-157 nhr-158 nhr-159 nhr-185 nhr-197 nhr-230 nhr-258 nhr-268 nhr-30 nhr-51 nhr-52 nhr-58 nimk-1 nlp-119 nlp-14 nlp-41 nlp-45 nlp-50 nlp-68 nlp-91 nphp-2 nphp-4 npr-18 npr-34
nrsn-1 nssp-16 nssp-2 nssp-29 nssp-44 nssp-56 oig-1 osm-12 osm-5 pghm-1 pqn-73 ptb-1 ptr-5 pugs-9 pyt-1 R05D7.3 R05G6.9 R06C1.6 R07E5.17 R08A2.7 R13H4.6 rbf-1 rfip-1 rgef-1 sbt-1
semi-1 shk-1 snt-4 sox-3 spe-29 sra-25 srj-11 srlf-10 ssr-2 sulp-1 svop-1 T02E9.5 T02G5.3 T04C12.9 T05C1.2 T05C7.4 T06E4.7 T06G6.3 T08B2.11 T10B5.4 T10H9.1 T11B7.2 T14B1.1 T19C4.1 T21B4.15
T22D1.5 T24C4.3 tctn-1 tent-5 tkr-1 tmem-107 tmem-17 tmem-231 tofu-2 tpan-1 trpa-2 twk-14 uev-2 ulp-5 unc-119 unc-43 unc-96 W04A4.6 W04C9.5 W09G12.10 wdr-60 xbx-4 Y37F4.2 Y38E10A.8 Y38E10A.9
Y38F1A.2 Y41C4A.17 Y42H9AR.2 Y47G6A.32 Y48C3A.5 Y48G8AR.2 Y54E10BL.3 Y54F10AM.8 Y56A3A.30 Y57G11C.5 Y58A7A.4 Y58A7A.5 Y82E9BL.18 ZC434.3 zig-4 ZK54.3 ZK899.7 ZK973.9

Further genes annotated to more specific terms (4):
- arr-1 (Beta-arrestin arr-1)
- arrd-6 (Arrestin C-terminal-like domain-containing protein)
- hda-4 (Histone deacetylase 4)
- pam-1 (Puromycin-sensitive aminopeptidase)

Structure: AFDR
Amphid finger cell, neuron associated with amphid sheath
Identifier: WBbt:0003991
Parent terms: is a lateral ganglion right neuron; is a AFD; is a head neuron; is a embryonic cell; part of amphid right sensillum
Child terms with annotated genes: amphid process (5)
